Organism: Homo sapiens
Source: miEAA, GO Annotations indirect mature

microRNAs (4):
hsa-miR-1-3p, hsa-miR-155-5p, hsa-miR-92a-3p, hsa-miR-92b-3p

microRNA set: ABC-type manganese transporter activity (GO:0015410)
